# ZC3H8 (zinc finger CCCH-type containing 8)

Organism: Homo sapiens
Source: ChEA3 tissue library, liver
Content: genes co-expressed with the factor in samples of this tissue

Co-expressed genes (300):
C8orf44, TCEANC2, RP11-455G16.1, MTRFR, SLTM, HELB, TADA2A, XRCC2, OLA1P3, DDX18, SLC4A1AP, CYB5R4, MITD1, CCDC122, TET2, CCDC169, CCDC144A, ZNF429, RP11-749H20.3, ST7L, THAP6, MBD5, CCDC30, HTN3, MAB21L3,
NPAP1, EPPIN, MEIOC, POU5F2, ZNF37BP, NSRP1, COA1, FAM228B, USP8, ADAT2, DDX46, SHPRH, FAM133B, ZDHHC15, NOS1, POTEC, ANKAR, FAM161A, INTU, RGR, ZNF121, RBM41, RPS4XP5, ZNF26, ZNF37A,
SYCP1, RBM28, C2orf81, RP11-1113L8.6, ZNF480, GALR1, KIR3DX1, USP33, PPP5D1P, LINC02898, NPFFR1, CNGB1, AC008565.1, SLC14A2, SPINK9, ZSCAN30, HNRNPA1P54, DELEC1, ZNF233, AC008072.1, TTC34, METTL8, CYP46A1, AFG2A, CCDC144BP,
CCDC91, RNFT2, CCDC18, ZNF506, RP11-169L17.3, EFCAB5, CYB5R5, XKR4, MTPAP, CDKAL1, IQCF3, RP11-536C10.3, TOGARAM2, FGF13, NIPBL, ST8SIA5, RP11-111M22.2, LCLAT1, RAD1, YAF2, ZNF527, CEP68, FBXO48, CFAP107, PRDM7,
ZNF562, RP11-386I23.1, OR7D2, MTRNR2L11, FIRRM, SPEF2, CCDC66, SUCLG2P4, AC004076.7, MTRNR2L1, CHRM5, CTD-2206N4.4, SAG, DYNAP, INO80C, HINFP, TEX9, AC000367.1, ATXN3, ZNF670-ZNF695, ANKRD36, ACTR3B, PHC3, CARF, AP002962.1,
GLB1L3, LHFPL5, AL023806.1, TUBGCP4, TAOK3, ZC3H11D, NBR2, DPH6, ZNF471, RP11-484L7.1, CEP162, BBIP1, RGMA, RP11-203I2.2, TEX35, PRPF38A, CFAP69, CNOT4, ZNF493, TIGD1, KCNMB1, PPIG, CMSS1, RP11-526A4.1, FBXO15,
PRPF38B, MPHOSPH9, ATP5F1AP10, RP11-307A17.2, CCDC125, PHF14, ADGRD2, ARHGEF9, NOPCHAP1, LDHAL6CP, EFCAB13, AP4S1, TRNT1, THUMPD1, FOXP1, KIAA1328, EFHC1, CEP20, TBC1D32, PGBD2, CCDC171, ANKUB1, RP1L1, CLLU1, CEP135,
AL596220.1, HNRNPRP1, RP11-484L7.2, GRAMD4P3, UNC80, TMEM182, RICTOR, NOL8, SKA2, CWF19L2, KCNV1, ZNF568, CMC2, TSGA10, ARHGAP15, HTN1, DDX50P1, MPHOSPH8, RPL7L1P10, UPF3B, MAGOHB, MRE11, ZNF585A, DRC8, ANKRD36B,
STK33, TNRC6B, ZMYM5, CFAP251, SLC25A40, RP11-74M13.4, GADL1, FAM227B, ZFP14, SCRN3, ZNF708, MMS22L, SENP1, HSPBAP1, RPAP3, OPRD1, CHP2, CCDC90B, CCNYL2, ADAMTSL3, PCDHA4, CEP128, SCLT1, WFDC11, UBN2,
THOC2, RGS13, EIF4E, C8orf34, TRIM13, OCLM, DNAJC21, ICE2, ZNF519, TRMT13, RP11-254B13.4, SENP7, TESPA1, DLEU1, ARID2, MCF2L2, POU2F1, CHD9, AURKAP1, HMGB1, SENP5, MTRNR2L8, UBE3D, TPH2, SBNO1,
CCDC150, ERICH1, SLC4A5, OPRM1, CASP2, RP11-64D22.1, CIMIP5, KCNA7, RP1-76C18.1, PINLYP, CCDC59, DMC1, TYW5, TMEM236, STK3, CEP95, ZNF382, KIN, RBBP6, KLHL6, SREK1, ACSBG1, PIAS2, BRWD3, SLC9A4,
KCNRG, ATXN7, CAPS2, MYCBPAP, USP16, LSM8, GYG2P1, APLF, ING3, RPS6KA5, BAZ2B, ARL17B, RPS2P44, GRM6, ADAM29, CCDC7, MRPL42, CNTLN, MLLT3, ZC3H6, TMC2, MGAT4C, CTD-2554C21.2, RC3H1, ZMYM6
